Disease: lichen disease
Species: Xenopus tropicalis
Database: Alliance of Genome Resources disease annotations
Description: Conditions in which there is histological damage to the lower epidermis along with a grouped chronic inflammatory infiltrate in the papillary dermis disturbing the interface between the epidermis and dermis. LICHEN PLANUS is the prototype of all lichenoid eruptions. (From Rook et al., Textbook of Dermatology, 4th ed, p398)
Identifier: DOID:8574
Synonyms: Licheniform Eruption; licheniform eruptions; Lichenoid Eruption; lichenoid eruptions
Parent terms: is a Papulosquamous Skin Diseases
Child terms with annotated genes: lichen planus (6)
Evidence codes: IEA electronic annotation

Associated genes (1):
- eln1 (tropoelastin 1): marker via orthology, IEA based on ELN (Hsa)

Further genes annotated to more specific terms (6):
- cd40lg (CD40 ligand (TNF superfamily, member 5, hyper-IgM syndrome))
- cat.2 (catalase, gene 2)
- cat.3 (catalase, gene 3)
- ripk1 (receptor interacting serine/threonine kinase 1)
- cd40 (CD40 molecule, TNF receptor superfamily member 5)
- cat (catalase, gene 1)
